Organism: Rattus norvegicus
Source: Gene Ontology annotations
Aspect: biological process
Evidence codes: IEA electronic annotation; ISO sequence orthology; ISS sequence or structural similarity

Genes annotated directly (2):
- Drd2 (dopamine receptor D2): involved in, ISS; IEA; ISO
- Ghsr (growth hormone secretagogue receptor): involved in, ISS; IEA; ISO

Further genes annotated to more specific terms (2):
- Crhr2 (corticotropin releasing hormone receptor 2)
- Npsr1 (neuropeptide S receptor 1)

GO term: regulation of defecation
Any process that modulates the frequency, rate or extent of defecation.
Identifier: GO:2000292
Parent terms: is a regulation of digestive system process; is a regulation of excretion
Regulates: regulates defecation
Child terms with annotated genes: negative regulation of defecation (2)
